Disease: Congenital Disorder of Glycosylation Type IIaa
Species: Rattus norvegicus
Database: Rat Genome Database disease ontology annotations
Description: An autosomal recessive disorder characterized by infantile mortality due to liver disease, skeletal abnormalities, and protein glycosylation defects. Caused by homozygous mutation in the STX5 gene on chromosome 11q12.
Identifier: DOID:9007649
Synonyms: CDG2AA; CDG IIaa; CDGIIAA
Parent terms: is a congenital disorder of glycosylation type II
Evidence codes: ISO sequence orthology

Genes annotated directly (1):
- Stx5 (syntaxin 5): ISO from OMIM
